Organism: Caenorhabditis elegans
Source: Alliance of Genome Resources disease annotations
Evidence codes: IEA electronic annotation

Associated genes (1):
- dap-3 (Small ribosomal subunit protein mS29): implicated via orthology, IEA based on DAP3 (Hsa)

Disease: Perrault syndrome 7
A Perrault syndrome that is characterized by sensorineural hearing loss and ovarian insufficiency in females and that has material basis in compound heterozygous or homozygous mutation in the DAP3 gene on chromosome 1q22.
Identifier: DOID:0061073
Synonyms: PRLTS7
Parent terms: is a Perrault syndrome
